# regulation of cell size

Organism: Rattus norvegicus
Source: Gene Ontology annotations
Aspect: biological process
Evidence codes: IBA biological aspect of ancestor; IEA electronic annotation; ISO sequence orthology

Any process that modulates the size of a cell.

Genes annotated directly (4):
- Arhgap35 (Rho GTPase activating protein 35): involved in, IBA
- Arhgap5 (Rho GTPase activating protein 5): acts upstream of or within, ISO | involved in, IBA
- Lamtor4 (late endosomal/lysosomal adaptor, MAPK and MTOR activator 4): involved in, IEA; ISO
- Rptor (regulatory associated protein of MTOR, complex 1): involved in, IEA; ISO

Genes annotated directly: involved in, ISO (6):
Lamtor5, Msn, Mtor, Mtpn, Nherf1, Rap1gap2

Genes annotated directly: acts upstream of or within, ISO (14):
Col6a1, Il7r, Clmp, Vpreb1a, Mir205, Wdtc1, Xk, Vpreb1b, Atp2b2, E2f4, Creb1, Cln8, Kel, Iqgap3

Further genes annotated to more specific terms (197):
Epha7, Islr2, Mt3, Rgma, Cdk5, Rb1cc1, Apoe, C1qtnf9, Wnk1, Ndel1, Slc12a6, Hsp90ab1, Aqp4, Gnb3, Cttn, Slc12a2, Sema6c, Atp7a, Map2, Rufy3, Ogt, Clcn3, Mir223, Add1, Fshr,
Prr16, Twf2, Actr3, Slc26a5, Tsc1, Ntrk3, Kcnn4, Dbn1, Hdac6, Ep300, Cfl1, Tnr, Nkx6-1, Opcml, Crabp2, Shtn1, Plxna3, Rnd2, Rpl4, Megf8, Sema3g, Trpv2, Sema3f, Akt3, Kiaa0319,
Slit2, Ngf, Gprc5b, Anapc2, Gsk3b, Arhgap32, P2rx7, Fn1, Fgf13, Ulk1, Abl1, Gdi1, Map3k7, Eif4g2, Draxin, Mgll, Ifrd1, Map1b, Golga4, Limk1, Slc12a1, Lpar3, Lrrc8e, Hsp90aa1, Rhoa,
Ptprs, Slc12a7, Sct, Pten, Hif1a, Clasp2, Plek, Akt1, Mag, Omg, Prkd1, Clns1a, Ryk, Cdh2, Myo5b, Ctnnd2, Cdkl3, Ret, Dcx, Cit, Abcb8, Wnt3a, Stk39, Bdnf, Barhl2,
Sema4d, Efna5, Deptor, Dnm2, Wnt3, Aqp12a, Map3k13, Fxn, Sema7a, Jup, Cdk4, Ano6, Sema4f, Aqp1, Adnp, Adcy10, Bmpr2, Ttl, Aqp2, Trpv4, Cdh1, Rtn4r, Dpysl2, Wnt5a, Smarca4,
Sin3a, Sema3a, Cyfip1, Eif2b2, Sctr, Sema6d, Zfyve27, Ilk, Npm1, Macf1, Slc6a12, Alox15, Pafah1b1, Kdm6a, Rab21, Srf, Plxna4, Ahr, Ist1, Akt1s1, Sema5a, Pou4f2, Mfn2, Vim, Mitf,
Rapgef3, Spart, Src, Fstl4, Lrrc8a, Wnk3, L1cam, Dip2b, Mapt, Cdh4, Rnf6, Plcg1, Ccdc51, Oxsr1, Ulk2, Anxa7, Shank3, Smurf1, Disc1, Spp1, Kcnma1, Olfm1, Cln3, Tnfrsf12a, Ucn,
Aqp11, Pak1, Vegfa, Slit1, Trpc5, Pum2, Ccr5, Lrp1, Cxcl12, Bcl11a, Tp73, Dscam, Cav3, Arhgap4, Edn1, Nrp1, Ntn1, Mir222, Rtn4, Trim46, Islr, Tsc2

Identifier: GO:0008361
Synonyms: cell size control
Parent terms: is a regulation of cellular component size
Child terms with annotated genes: cell volume homeostasis (37); negative regulation of cell size (14); positive regulation of cell size (25); regulation of cell diameter (1); regulation of extent of cell growth (123)
